Relations of Homo sapiens ADARB2 in curated interaction databases, through Pathway Commons

ADARB2 interacts with ADARB1 (BioGRID) [PMID 32433965]; ALDH18A1 (HPRD) [PMID 17000644]; ANKHD1 (BioGRID) [PMID 24778252]; ARID5B (HPRD) [PMID 17000644]; BCKDK (HPRD) [PMID 17000644]; CENPE (IntAct/BioGRID) [PMID 26496610]; CENPV (HPRD) [PMID 17000644]; CHD2 (HPRD) [PMID 17000644]; EMC2 (IntAct/BioGRID) [PMID 26496610]; FAM120C (HPRD) [PMID 17000644]; GPATCH4 (BioGRID) [PMID 24778252]; INO80B (HPRD) [PMID 17000644]; KIF11 (IntAct/BioGRID) [PMID 26496610]; NOP16 (BioGRID) [PMID 24778252]; OGT (HPRD) [PMID 17000644]; PARP12 (HPRD) [PMID 17000644]; PIK3R2 (BioGRID) [PMID 24778252]; PPP1R10 (HPRD) [PMID 17000644]; PSME3 (BioGRID) [PMID 24778252]; RBAK (HPRD) [PMID 17000644]; RIGI (BioGRID) [PMID 32513696]; RNF208 (BioGRID) [PMID 31862882]; RREB1 (HPRD) [PMID 17000644]; RSBN1 (HPRD) [PMID 17000644]; SPTBN1 (HPRD) [PMID 17000644].
ADARB2 interacts with SUMO1 (IntAct/HPRD) [PMID 17000644]; TLR6 (HPRD) [PMID 17000644]; VIRMA (BioGRID) [PMID 29507755]; WDR33 (HPRD) [PMID 17000644]; ZC3H18 (BioGRID) [PMID 29298432]; ZMYND11 (HPRD) [PMID 17000644]; ZNF174 (HPRD) [PMID 17000644]; ZNF317 (HPRD) [PMID 17000644]; ZNF592 (HPRD) [PMID 17000644]; ZNF687 (HPRD) [PMID 17000644]; ZNF768 (HPRD) [PMID 17000644]; ZSCAN12 (HPRD) [PMID 17000644].